Set: Alacrima
Species: Homo sapiens
Database: Harmonizome dataset DisGeNET Gene-Disease Associations
Description: Absence of tear secretion. (Human Phenotype Ontology, HP_0000522)
Link: https://www.disgenet.org/browser/0/1/0/C0344505
Set type: disease
Association: gene-disease associations curated from genetic association studies
Measurement: genetic association by data aggregation from genome-wide association and other genetic association studies

Genes (15):
- AAAS (aladin WD repeat nucleoporin)
- CLDN10 (claudin 10)
- DST (dystonin)
- ELP1 (elongator acetyltransferase complex subunit 1)
- FGF10 (fibroblast growth factor 10)
- FGFR2 (fibroblast growth factor receptor 2)
- FGFR3 (fibroblast growth factor receptor 3)
- GMPPA (GDP-mannose pyrophosphorylase A)
- NGLY1 (N-glycanase 1)
- PAX1 (paired box 1)
- POMC (proopiomelanocortin)
- SERPINB2 (serpin family B member 2)
- SERPINE1 (serpin family E member 1)
- SETBP1 (SET binding protein 1)
- SOX10 (SRY-box transcription factor 10)
